Organism: Mus musculus
Source: TFLink, small- and large-scale evidence

Targets (1):
- Fos (Fos proto-oncogene, AP-1 transcription factor subunit)

Transcription factor: Fhl2 (four and a half LIM domains 2)
